Organism: Mus musculus
Source: Enrichr library TargetScan microRNA 2017
Set type: predicted targets of a microRNA
Resource: http://www.targetscan.org/

Genes (1704):
Trhde, Efcab5, Igf2bp1, Map3k21, Pum2, Larp4, Chst1, Trak1, Rimkla, Fam20b, Tmem237, Hoxa5, Toe1, C15ORF38-AP3S2, Ube2h, Kbtbd11, Erbb4, Retreg1, Mthfr, Ccpg1, Sgcd, Myef2, Dhdds, G3bp2, Ankrd17,
Herc4, Lats2, Numb, Sla2, C21ORF62, Trp53inp1, Gns, KIAA1217, Suds3, Kcnq3, Sap30bp, Senp6, ZFY, Pcdhga10, Pnpla7, Dpy19l4, Arl4c, Ago4, Six4, Mrps12, Mettl8, Tor1aip2, Ap3s2, Slc22a23, Neto2,
Gja1, Ssh2, Lrrc51, Mblac2, Sox11, Rhobtb3, Srgap1, Tmem192, Ube2e2, Lrrc73, Mark2, Tanc2, Asph, C2ORF68, Ier5l, Nfe2l1, Phtf1, Icos, Csf1r, Ica1l, Rps6ka6, Slc30a7, Rxrb, Cntnap2, Hal,
Iars2, Ttc23, Cnot6l, Slamf8, Rab5a, Adat2, Ptar1, Pcdhga3, Unk, Clpx, Rassf8, Tsen2, Plekha5, Epb41l4b, Rchy1, Hnmt, Prkar1b, Ostm1, Btbd7, Mtcl3, Pkd1l2, Etnk1, Ezh2, Slc17a6, Msl3,
Camsap2, Nek7, Metrnl, Tm2d3, Crem, Acadm, Tmem161b, Mfap5, Diras2, Lin28b, C1ORF185, Tmem268, Rfxap, Oser1, Socs6, Sync, KIAA0355, Ell2, Igdcc3, Atp6v1c1, Ints1, Zkscan8, Noa1, Rabgap1l, Tbc1d1,
Lama5, Klhl4, Cdhr1, Rybp, Sgpp1, Tigit, SERF1B, C19ORF66, Lamp2, Rnf103, Ehhadh, Gnrhr, Arsk, Caml, Dvl1, Ogfod2, EYS, Mrps18b, Ifi44l, Otud7b, ZNF648, Itch, C15ORF41, Fhip2a, Rxfp2,
Zscan26, Lyrm4, Map2k3, Armcx5, Carf, Ubr3, Spice1, Zranb1, Socs4, Rtl4, Aff1, Ep300, Pon2, Anp32e, Dlc1, Pdgfa, Tns1, Dcaf12l2, Capstert, Plekhb1, Ssna1, Pgm2l1, Edem1, Ddx5, Crtac1,
Tns3, C12ORF76, Yipf3, Sorbs1, Ptprn2, Slc5a7, Eif2ak1, Fam204a, Ccn1, Rap2a, Cflar, Slc5a1, Atg9b, Mtx3, Kctd4, Ifnlr1, Vbp1, Arl13a, Atp5mc3, Gramd2a, Cbfb, Rgs4, Crmp1, Usp18, Elf3,
Ptpn4, Gjc1, Rnf128, Rsrc2, Rasal1, Raph1, Krt80, Ddit4, Kctd11, Shisal1, Ubxn10, Rnf141, Ganc, Gde1, Rgs16, Gfpt1, Shroom4, Bhlhb9, Etfrf1, Sema7a, Vangl1, Ufm1, C7ORF69, Shoc2, Pcdh15, Ticam2,
Pygb, Wnk3, Uck2, Clybl, KIAA0930, Tnks, Usp9x, Mcemp1, Ppm1b, Susd6, Aph1b, ZNF286B, Cacnb4, C11ORF49, Ptpre, Tsc22d1, Rgsl1, Etv5, Set, Asb1, Agpat1, Rbbp4, B3glct, Pfkfb4, Pcnp,
Nek11, Tmem132c, Myo5a, Slc25a13, Mbnl3, Epha3, Cc2d1a, Shprh, Dpy19l3, C17ORF107, Prdx6, Myrip, Tmem63a, Dyrk2, Bicd2, Sort1, Supt4a, Pcdhga8, Fam13c, Dennd4c, Stc1, Arf4, Tjp2, Nf1, Gnai1,
Cxcl9, Plekha8, ZNF395, Cux1, Foxo3, Timp3, Adprm, Sf3b4, Tafa1, Gucy1b1, C1ORF56, Ppm1e, Zfp704, Ackr5, Abhd13, Zic1, ZNF623, Orc4, ZNF558, Fbxl2, Pcdhga11, Crisp1, CXORF40A, Xpo4, Dmxl2,
Nlrp1a, Cnst, Ccr1, Efr3a, Wrn, Senp5, KIAA0825, Med22, CYP4F22, Senp7, Slc1a2, Dtna, Ric3, Tmtc3, Fam216b, Helz, Epha7, Snap29, Fbxo32, Arhgap32, Zfp512b, Tnks2, Ptcd3, Xpnpep3, Pgap6,
Kera, Lipg, Znrf3, C11ORF16, Tfdp1, Fbxl19, Pcdhga12, Foxa2, SERF1A, Col9a3, PLAC4, Spint1, Ino80d, Stac3, Wdr33, Zmat1, Flvcr1, Pknox2, Thrb, Parva, Lrrfip1, Eif4e3, Marveld1, Samsn1, Thbs2,
Wdr35, P2rx4, Fkbp9, Mob4, Map3k2, Slc16a9, Slc39a1, Hsbp1, Igf2bp3, Ctxn2, Pou6f1, Pfkfb2, Ankrd50, Zfp217, Cmtm4, Arhgap12, Ndfip1, Nanos2, Wipf2, Aebp2, C21ORF91, Trim44, Otub1, Snx24, Vsnl1,
Stk16, Trpm1, Btla, Ipo9, Adam19, Erich3, Tmprss13, Ppargc1a, Atcay, Slc4a4, Snx30, Acvrl1, Mcrs1, Spred1, Cdca7, Ccdc14, Timm21, Klf13, Tmem50b, Pbrm1, Tub, Pcdh1, Rogdi, Syn2, Rnf145,
Pals1, Pcdhgc5, Mturn, Klhl24, Kpna1, Elavl2, Dstyk, Arhgap5, Agpat4, Saxo2, Ahctf1, Pdgfrb, Zfp64, Tent5c, Niban2, Gpr180, Mycn, ZNF282, Plekha1, Sv2b, Wwtr1, Dph6, DAZ1, Kbtbd12, Gas1,
Eeig2, Hip1, Nedd4l, Tpm4, Reps2, Smdt1, Fgd6, Gatd1, Cpsf2, Dstn, Ubn2, Uggt1, Snrpe, Kpna4, Clec5a, Il6st, Slc9a1, Zcchc4, Pip4k2a, Pcdhgb2, Msantd4, Mras, Rnpc3, Srsf3, Nalcn,
Cox11, Nsd2, Kcnip3, Pot1a, Celf1, Plekhn1, Edem3, Ndc1, Gpr85, Rubcn, Ddhd1, Atxn7l1, Rps6kb1, Gfap, Pcdhgb6, Micu2, Tcf4, Uhmk1, Rbm4, Rgs12, Nfat5, Rap2b, Spart, Irx4, Nsg2,
Kcnv2, Mfap3l, C12ORF74, Hira, Foxe1, Tmeff1, Nampt, Gabra4, Ncoa6, Scrt1, Sp3, Lpin2, Gal3st3, Sec22a, Ddr2, Zmym2, Gabrg2, Slc34a1, Map3k13, Sema5a, Jun, C3ORF70, Psma8, Fam220a, Gch1,
Abcg5, Cdc37l1, Dip2b, Phlpp1, Pclaf, Ablim1, Prdm2, Xrn1, Atp5mg, Thumpd3, Glo1, Zfp629, Nrk, Rasa3, Tmem135, Prm2, Pcdhga6, Pla2g15, PRR34, Meioc, Pcdhga7, Drosha, Lgals8, Lrig3, Kctd9,
Magt1, Exoc5, Prlr, Akt3, Ipo11, Lcor, Snrpd1, Atp2c1, Abca5, Tab3, Sp4, Zfp740, Vgll4, Sgip1, Sftpa1, Slc24a3, Rad23b, Abhd17b, Elmod2, Stx6, Alkbh8, Paqr4, HLA-B, Gsg1l, Fam107b,
Mkln1, Arid2, Fam110b, Pdcd6ip, Ubr7, Dcaf10, Oaz2, Nufip2, Ankrd52, Brwd1, Stc2, Armcx3, Nfib, Sema5b, Fam114a1, Nap1l1, Slc26a2, Sema3g, Bcl2l2, Rpsa, Bmal1, Adamts1, Fiz1, Pank1, Btg1,
Foxd3, Slc39a10, Mapre1, Fbf1, Mcm3, Cd200r1l, Bckdhb, Rhot2, Smad5, Dph3, Dlat, Echdc2, Rimklb, Camk2b, Phf24, Scai, Tollip, Tusc2, Adamtsl2, Rnf185, Ccdc6, Cox16, Zfp91, Syncrip, Clec14a,
Pi15, Heca, Armc10, Ccdc43, Polr3g, Mast4, Pcdh19, Senp2, Nanos1, Mtdh, Ankrd26, C18ORF54, Spdya, Sgpl1, Dlgap4, Ace2, Rap1b, Pcdhga1, Rwdd4a, Pde3b, Ubl4a, Gosr1, Lyzl1, Mtf1, Rnd2,
Srgap3, ZNF286A, Eci2, Cask, Gpsm2, Vwa3a, Wac, Maea, Ankrd22, Ptgfrn, Matcap1, Acad9, Fktn, Cimap3, Ankrd12, Atxn1, Pabir2, Tmem8b, Prrg1, Fam120c, Sema6c, Pabpc4l, Tspan11, Slc30a4, Cebpg,
Bace1, Bahcc1, Wwc1, Tmem242, Brd3, Pgp, Selenoi, Rbsn, Cript, Uhrf1, Abcd2, Tet2, S1pr2, Wdr20, Rufy3, Slc25a32, Erlin2, Cnr1, Stom, Lrp8, Plekhg1, Ikzf2, Xkrx, Trim2, Rreb1,
Homer1, Adrb1, Kcnq5, Ddx46, FCGR1A, Gria2, Tent5a, Ppp2cb, Cisd2, Nudt11, Amotl1, Gapvd1, Hdac8, Rtl9, Parp11, Jade2, H2az2, Fam8a1, Strbp, Esyt2, Tsc1, Abcc4, Kdm6a, Arhgap19, Il19,
Kcnj10, Sh3tc2, Chrdl1, Unc80, Cd300lg, Klf14, Pik3cg, Brat1, Ankrd34b, Tmub2, Denr, C14ORF119, Lfng, Nrl, Inka2, Setd7, Zc3h12c, Nrp1, Commd10, Sapcd2, Dgkq, Rhpn1, Gnb5, Mamstr, Iqgap2,
Rabep1, Gphn, Nin, Gnpda1, Dnajb14, Neto1, Ncoa3, DAZ2, Mapda, Isy1, Tenm1, Zbtb41, Fam78a, Supt7l, Bbs1, Eps8l1, Tufm, Rin2, Ppp1r1b, Map3k9, Zgrf1, Emp1, Psme4, Sp2, Sys1,
Zfp592, Rnmt, Agpat3, Tmem151b, Lpp, C11ORF57, Spred2, Tsn, Ncapg, Wbp11, Nipa2, Rars1, Dnajb12, Msrb2, Socs2, Ets1, Ube2d3, Fxn, Xxylt1, Lmo4, Chml, Mex3b, Nipal3, Armc2, Flrt2,
Gabrg3, Megf9, Gcnt4, Hbp1, Homer2, Cpd, Rbfox2, Tmem170b, Actn2, Tiam1, Yaf2, Gpcpd1, Fam167a, Pogz, Nalf2, Ube2g1, Tmem215, Pcdhgb5, Gnb1l, Scn4a, Ehbp1, Rrm1, Dgkd, Cnot6, Gnl3l, Zfx,
Matn3, Fzd3, Ermp1, Ugt2a2, Kctd12, Slc4a7, Dcun1d5, Tmod3, Dock3, Gcc2, Srgap2, Parn, Kncn, Cd59a, Dip2a, Il16, Sec63, Tars2, Medag, Polr1b, Nfix, Hltf, Npat, Arhgap1, Usb1,
Pwwp3b, Taf4b, Sec23ip, Zfp385b, Mrtfb, Cmc4, Ypel4, Tead3, Fbxo41, Rnf170, Itgav, Tmtc1, Med14, Letm1, Ldlr, Igsf9, Ppp3cb, Tent4b, Nfe2l3, Xdh, Il17rd, Pcdhb9, Col4a5, Mmgt1, Rnase13,
Yes1, Gdap1, Emsy, Dlg1, Trpm8, Pmp22, Ifit2, Pign, Cbx5, Slc31a1, Skap2, Zbtb46, Rcor3, Arb2a, Irf1, Dnaaf4, Cep104, Lig4, Akap5, Wdr26, Pdxdc1, Ret, Lcp2, Acer1, Fbxo28,
Slc35d1, C12ORF50, Cab39l, Nrg1, Spn, Papss1, Ppfia2, Itgb1, Aak1, LILRA3, Klhl42, Pcdhgb1, Zbtb40, Cbl, Prkaa1, Sf3b6, Dctn5, Clec1a, Kmt2c, Rbm28, Dennd2c, Pcdhga2, Trdmt1, Prr27, Fam91a1,
Atxn3, Scd1, Marchf3, Vmo1, Tle3, Prtg, Ccdc15, Ednra, Emp2, Dlgap1, Dtx3l, Mtf2, Cpne3, Fzd4, C9orf72, Gcsh, Dusp23, Plxdc2, Cdc42se1, Nav3, Tac1, Spire1, Eif4g3, Magi3, C2ORF71,
Stxbp4, Zbtb43, Ube4a, Lrrfip2, Bicral, Cald1, Stk26, Tet3, Vdac2, Sfpq, Fn1, Myocd, Rorb, Lrtm2, Vamp4, Ndufaf4, Ero1b, Pag1, Pappa, Atrx, Rims2, Rab8b, Tex19.1, Nup42, Mapkap1, Klhl25,
Rimbp2, Fbxo10, Abca1, Zmym3, Nudt19, Ldlrad3, Parp16, Tbc1d14, Prkacb, Negr1, ATP5J2-PTCD1, Lrrn3, Map3k5, Bet1, Ss18, Asah1, Mtm1, Mtss2, Neb, Hcfc2, Kat6b, Smg1, Surf4, Fzd5, Slc7a14,
Pgk1, Chrna5, Mib1, Phtf2, Zfhx4, Tal1, Flvcr2, C17ORF102, Acacb, USP6, Tex2, Snapc1, C1ORF198, Pcdhga5, Slc4a10, Nol4, Phf13, Kbtbd8, Nktr, Fen1, Ppp1r12a, Fryl, Peak1, Hk1, LYZL2,
Sall3, Ap2b1, Arhgef3, Nfia, B3galnt2, Cmtm6, Elmod1, Polr3a, Lsm10, Cct4, Pkn2, Pank3, Ptprj, Tsc22d3, Hipk1, Tnpo1, Mmp16, Pex2, Smcr8, Ccbe1, Gorasp1, Tmem132b, Gng4, Nhs, Csnk1g3,
Zbtb44, Wnk1, Slc6a4, Pnkd, Stam2, Inpp5f, Rft1, Atg9a, Sorl1, Smchd1, Urb1, Ndrg4, Prr15, Enah, Nfasc, Pax9, Vps35, Tomm7, Lpar2, Slc8a2, Atg2b, Tcta, Cdh2, Jam3, Begain,
Glb1l3, Arl6ip6, Kcnh7, Pcdhga9, Bet1l, Vash1, Ddias, Ophn1, Sema3e, Amacr, Ephx4, Camk1d, C7ORF26, Ucp2, Lsm14b, Gli3, Ptpn22, Atp13a3, Myo6, Fem1c, Inpp5b, Syngr2, Kdm5a, Tmed5, Piezo1,
St8sia3, Slit1, Snx18, Llgl1, Mgat4a, Pabir1, Gnb4, Zfp367, Pcdhgc3, Asxl2, Rbl2, Csrnp3, Dgke, Psd3, Myl12b, Mdga1, DAZ4, Mcm9, Alyref, Oprl1, Pik3r1, Lsamp, Heg1, FCGR1B, Emilin2,
Cacna2d2, Glcci1, Nek1, Txnrd1, Anks1b, Hook1, Ms4a5, Trps1, Hook3, Tor1aip1, Fam135b, Slc39a11, Fzd8, Nr2e3, Dnm3, Hycc2, Thbd, Zbtb24, Rictor, Rnf38, Relch, Akap9, Nlgn1, Purg, Sox2,
Ptcd1, Tbc1d15, Hic2, Ppcdc, Slc48a1, Tph2, Cmip, Nkd1, Auts2, Plekha6, Dido1, Sult4a1, Calb1, Crebbp, Tmx1, Amigo3, Opn5, Tmem164, Rab37, Exoc8, Klhl28, Pcmtd2, Ltn1, Slc2a13, Tnfaip8,
Cdkl2, Tmem163, Tmem38b, Pdlim2, Hexim1, Sh3pxd2a, Cops9, Dicer1, P2ry10, St8sia4, Grem2, Shc3, Sertad1, Fcsk, Pdp1, Exd2, Wdr43, Mocs2, Nipa1, Pgm2, Zmat3, Cacnb2, Ndor1, Sh2b3, Pdgfra,
Glce, Acer3, Cmpk1, S2bpcox16, Fam124a, Il31, Polr3f, Abi1, Shisa2, Zfp655, Lrat, Jcad, Zfp641, Man1a, Arrb1, MSANTD3-TMEFF1, Nanp, Eln, C9ORF47, Ffar4, Zfp706, Snx4, Rfk, Stxbp5l, Hoxa3,
Proser1, Ccnt2, Dcaf8, Ptpn3, Ocln, Napb, Dnal1, Ppip5k2, ZNF606, Gria4, Cyp1a1, Npy2r, Npy1r, Mpped2, Apbb1, Ubiad1, Kif5b, Adarb2, Nt5dc3, Pde4dip, C18ORF25, Junb, Cpeb2, Senp1, Gga3,
Thap3, Nr2c1, Cdk5r1, Gen1, Dyrk1a, Usp8, Bspry, Gtf2e1, Prkaa2, Tacc1, Pyroxd1, Fbxo27, Zfp746, Ube2j1, Faxc, Rdh10, Csrnp1, Tshz1, Morc3, Kremen1, Selenot, Il1rap, Gabpb1, Lpcat2, Zfp804a,
Nr3c2, Abi2, Nlgn3, Cmtr2, Elmo2, Prss35, Ncam2, Arhgap28, Igsf1, Pcdhgb7, Uty, Alpk3, Ddx42, Bclaf3, Gpc6, Evi2a, Slc10a7, F11, Cbx7, Dsg2, Rufy2, Tmem156, Arf1, Iqcb1, Virma,
Mllt6, Ankrd40, Lypd6, Hps5, Pcgf5, Aldh1l2, Cpeb3, C15ORF52, C1ORF122, Adgrf2, Ccdc34, Acvr2b, Mtmr2, Scn3a, Mdn1, Ssr1, KIAA1147, PCDHGB3, Gnao1, Tle5, Meox2, Bicra, Tbc1d30, Sema6d, Enpep,
Acod1, C1ORF116, Cenpo, Appl1, Wasf2, Natd1, Xpc, Psma5, Tmem185b, Purb, Wtap, Ubxn7, Nbea, Sec14l3, Irgq, Tada2b, Lifr, Tulp4, Entpd8, Pfas, Slc15a2, Nr2c2, Tfap2b, Dbt, Gabrb2,
Phc3, St8sia1, Hnrnpa3, Ccdc71l, Lepr, Erp44, Mlh3, Mmd2, Slc25a53, Usp38, Ap5z1, Slc25a4, Lratd1, Alx4, Cadm2, Kansl1l, Hdac5, Abcd3, Ptprc, Mpv17, Acot12, Galnt15, Ormdl1, Rgl2, Desi2,
Saxo6, Tmem86a, Arel1, Lpin3, Kdm1b, Letmd1, C2cd5, Mpo, Spry3, Aspn, Secisbp2l, Magea5, Trim58, Cped1, Crispld2, Maoa, Ccnl2, Scn3b, Vps13b, Scoc, Ereg, Mitf, Arhgef15, Adgrl4, Dcun1d3,
Met, Rragd, Pdk3, Abcb11, Itprip, Ctr9, Mlec, Ranbp6, Tbc1d8, Ism1, Plg, Jdp2, Adgrg1, Ece2, Pdss2, Zfp1, Vav3, Ccny, Erf, Chd2, Fhad1, Map3k1, Rnf25, Acot9, Capn6,
Scyl2, Tgfb2, Smyd5, Inpp5d, Ap1s3, Tmem181a, Prpf38b, Atpaf1, Nmd3, Pcdhga4, Adamts18, Zc3h7b, Notum, Rab30, Ubxn4, Themis, Fbxo11, Tmem45b, Usp7, Rnf144a, Cxcl17, Rab21, Pkhd1, Srek1ip1, Npnt,
Rnf44, Rnf24, Caprin1, Asap1, Fgf7, Tmbim6, Phox2b, Bmp3, Ppfia4, Prdx3, Fam169a, Cib4, Smc6, Dnajb9, Cdh6, Acap2, Asb4, Mrps23, Slc7a1, Ptgfr, Pcdhgb4, Chchd5, Fyb2, Elovl2, Slc6a14,
Col24a1, Phip, Spry4, C2ORF72, TCP10L2, Usp37, Gabrg1, Ak2, Ndufa10, Unc13b, Usp25, Zyg11b, Ksr2, Tdg, Tmem52b, Zbtb1, Bmpr2, Abl2, Dynlt5, Pcdhgc4, Usf3, Xiap, Slc37a3, Dpp6, Crkl,
Ptprt, Nell2, KIAA0408, Ptgdr, Etnk2, Plxna4, Vapa, Adcy3, Fcho2, Drp2, Slc13a3, Rad51b, Asxl1, Astn1, Fam171a1, Dennd1b, Hacd3, Adk, Atp6v0a2, Zpld1, Pgap1, ZNF3, Atg7, Zscan29, Zbtb34,
Papolb, Ythdf1, Aoc3, Dclk1, Bend4, Smad4, Tafa2, Slc31a2, Pik3r3, DAZ3, Tigd2, Lcorl, Nfrkb, Otud3, Atp6v1b2, Abca13, Agfg1, Sim1, Runx1, Rmp64, Phax, Slc9a6, Tfdp2, Eda, Adcyap1r1,
Hcn2, Zcchc9, Slc35g1, Tnrc6b, Acsl5, Rest, Efcab3, Klhl13, Dazl, Slc49a4, Tmem231, Tmem26, Crtam, CYP2J2, Fbxl16, Eya1, Osgin2, Zfp202, Rbm41, Top2a, Mmp11, Psen1, Usp46, Phkg2, Tradd,
Crym, Stau2, Prrc2c, Fam199x, Adam12, Fgf11, Lacc1, Ankrd29, Ercc4, Pdpk1, Rps6ka3, Gpr155, Zbtb39, Ttc19, Nhlrc3, Neurod4, Ky, Tnni1, Plekhb2, Cep57l1, Irs1, Gbe1, Ttpal, Zfp672, Rnf11,
Ubl3, Tusc3, Fut9, H6pd, Pitpnb, Arhgef12, Insl6, Ipo5, Creb1, Brwd3, Map4, Lrrc69, Fam13b, Adamts17, Phf14, Yipf6, Wwp1, Rap1gap2, Cd84, Zmiz2, Epdr1, Pls1, Smarcc1, Ascc3, Slc44a1,
Iscu, TMED7-TICAM2, Cacna1h, Sarm1, Prkar1a, Kcna1, Cdc25a, Grm1, Kcnb2, Dnajc13, Rpf1, Podxl, Ntrk2, Gspt1, Glyatl3, Ppm1l, Ttc14, Abhd5, Ugt2a1, Pxmp4, Pdpr, Slc39a14, Dusp9, Nup50, Sik2,
Slc30a8, Rassf5, Arhgef18, Gspt2, Dhfr, Myct1, Bhlhe22, Zbtb8b, Fat3, Sfmbt1, Sec61a2, Ccnj, Grem1, Dnajb4, Sptb, Ppm1a, Bdnf, Zscan22, Ppp6c, Ints7, Tbc1d13, Gabrb3, Foxi1, Wasl, Pex7,
Lrriq3, Ankzf1, Synj2bp, Bcl11a, Pard6b, Slc2a2, Ube3a, Il17ra, Ube2d1, Rbms3, Tram1, Nceh1, Stk24, Slc39a6, Vps53, Tex38, Herpud2, Slc35f6, Cep85l, Micu3, Lhfpl2, Hipk2, Erc2, Fcrl5, N4bp3,
Zfp639, Srd5a3, Atxn1l, Tbc1d21, Notch3, Cep170, Map2k4, Ryr3, Epsti1, Sprn, PIH1D3, Synrg, Lyrm2, Nr4a3, Smc1b, Acvr1c, Slc46a1, Arhgap31, Cdyl, Grik3, Zxdc, Son, Pi4k2a, Angptl1, Psmd9,
Ano4

Gene list: mmu-miR-101c
